mesenchymal stem cell differentiation
Mus musculus, Gene Ontology annotations

The process in which a relatively unspecialized cell acquires specialized features of a mesenchymal stem cell. A mesenchymal stem cell is a cell that retains the ability to divide and proliferate throughout life to provide progenitor cells that can differentiate into specialized mesenchymal cells.

Identifier: GO:0072497
Parent terms: is a stem cell differentiation
Aspect: biological process
Evidence codes: IDA direct assay; IEA electronic annotation; IMP mutant phenotype; ISO sequence orthology

Genes annotated directly (3):
- Abcg2 (ATP binding cassette subfamily G member 2 (Junior blood group)): acts upstream of or within, IDA (occurs in lung) PMID:25122876
- Ctnnb1 (catenin beta 1): involved in, IMP (part of embryonic organ development; occurs in ureteral mesenchyme) PMID:30478225; IEA; ISO
- Ndufs6 (NADH:ubiquinone oxidoreductase core subunit S6): acts upstream of or within, IDA PMID:33323934; IMP PMID:33323934
